Gene set: PAEP MECOM positive cells in Placenta
Species: Homo sapiens
Database: Enrichr library Descartes Cell Types and Tissue 2021
Set type: marker genes of a cell type
Resource: https://descartes.brotmanbaty.org/bbi/human-gene-expression-during-development/

Genes (179):
ABCA4, ACMSD, ADGRF1, AGR2, AHI1-DT, ANKRD37, ARG2, ARHGEF28, ASRGL1, ATP2C2, ATP6V0E2-AS1, B4GALNT2, B4GALNT3, BAIAP2L2, BDKRB2, C1orf53, C2CD4A, C4BPA, CA12, CALB1, CAPS, CATSPERB, CCDC148, CDKL2, CFAP43,
CLDN3, COMP, CP, CX3CL1, CYS1, DCDC2, DEFB1, DEPTOR, DLGAP1-AS3, DNAH5, DNAH7, DNAJB13, DNER, DOK5, DRC10, DRC3, EEF2KMT, EHF, ELAPOR1, ENPP5, EPCAM, ERN1, EVC, EVPL, F11-AS1,
F2RL1, FAM135B, FAM169BP, FAM181B, FAM227A, FAM229B, FAM9B, FBXO15, FOXJ1, FYB2, GABRP, GALNT14, GEM, GGT3P, GPR22, GPX3, GRAMD1C, HAP1, HNF1B, HOXB-AS3, HOXB5, HS6ST3, IGSF11, IL20RA, IL36R,
INHBB, IRX3, KCNK2, KCNMB2, KIF12, KIZ, KLK10, LAMB3, LBP, LCA5L, LCN2, LEKR1, LIF, LINC00621, LINC00871, LRRC66, LRRIQ1, LY86-AS1, MACC1, MAL, MIR4458HG, MKLN1-AS, MRPS2, MTF1, MUC1,
MUC16, MUC20, MYO5C, NAPSA, NBPF14, NMU, NNMT, NRAD1, NXNL2, OBP2A, OVOL2, PAEP, PAX2, PAX8, PER2, PHF21B, PIERCE1, PIGR, PKDCC, PKHD1, POU5F1, PRKAA2, PSORS1C3, PTPRR, PYY,
RAB2A, RASD1, RHEX, RIMKLB, RIMS2, RNF180, RORC, RXFP1, SAMD12, SCNN1A, SEC14L6, SFN, SGPP2, SHROOM3, SIK2, SLC15A1, SLC18A2, SLC1A1, SLC34A2, SLC60A1, SLC6A12, SLC6A20, SLC6A6, SLPI, SNPH,
SNX29P2, SST, STK33, SVOPL, SYT14, TACSTD2, TCEAL2, TMEM101, TMPRSS4, TNFAIP6, TRAM1L1, TSPAN1, TSPAN12, TTC22, TTC39A, UBE2D2, UCA1, UGT2B7, UGT8, VTCN1, VWA3A, VWC2L, WDR72, WFDC2, ZNF19,
ZNF280B, ZNF497, ZNF788P, ZPLD1
